# cysteine-type endopeptidase inhibitor activity involved in apoptotic process

Organism: Bos taurus
Source: Gene Ontology annotations
Aspect: molecular function
Evidence codes: IBA biological aspect of ancestor; IEA electronic annotation; ISS sequence or structural similarity

Binds to and stops, prevents or reduces the activity of a cysteine-type endopeptidase involved in the apoptotic process.

Genes annotated directly (5):
- BIRC5 (baculoviral IAP repeat containing 5): enables, ISS
- BIRC7 (baculoviral IAP repeat containing 7): enables, IBA
- NOL3 (nucleolar protein 3): enables, IBA; IEA
- TNFAIP8 (TNF alpha induced protein 8): enables, IBA
- VIL1 (villin 1): enables, ISS

Genes annotated directly: enables, IEA (5):
- NAIP (NLR family apoptosis inhibitory protein)
- PRDX3 (peroxiredoxin 3)
- PRDX5 (peroxiredoxin 5)
- SERPINB9 (serpin family B member 9)
- TNFSF14 (TNF superfamily member 14)

Identifier: GO:0043027
Parent terms: is a cysteine-type endopeptidase regulator activity involved in apoptotic process
